Organism: Homo sapiens
Source: DisGeNET, all sources
Class: Disease or Syndrome

Score 0.1 to 0.3 (2):
BTK CFD

Score below 0.1, mostly text-mined (10):
- AHR (aryl hydrocarbon receptor)
- C5 (complement C5)
- C5AR1 (complement C5a receptor 1)
- CD22 (CD22 molecule)
- CD72 (CD72 molecule)
- CR1 (complement C3b/C4b receptor 1 (Knops blood group))
- CXCL1 (C-X-C motif chemokine ligand 1)
- GNE (glucosamine (UDP-N-acetyl)-2-epimerase/N-acetylmannosamine kinase)
- TNF (tumor necrosis factor)
- C1QTNF6 (C1q and TNF related 6)

Disease: Arthus Reaction
UMLS: C0003907
